Organism: Mus musculus
Source: miEAA, TransmiR Transcription factors precursor

microRNAs (1):
mmu-mir-125a

microRNA set: Ped
